glutamate-cysteine ligase complex
Xenopus laevis, Gene Ontology annotations

An enzyme complex that catalyzes the ligation of L-glutamate to L-cysteine, forming gamma-L-glutamyl-L-cysteine.

Identifier: GO:0017109
Synonyms: gamma-glutamylcysteine synthetase complex
Parent terms: is a catalytic complex; part of cytoplasm
Aspect: cellular component
Evidence codes: IEA electronic annotation

Genes annotated directly (3):
- gclm.L (glutamate-cysteine ligase, modifier subunit L homeolog): part of, IEA
- gclc.S (glutamate-cysteine ligase, catalytic subunit S homeolog): part of, IEA
- gclc.L (glutamate-cysteine ligase, catalytic subunit L homeolog): part of, IEA
